# mesonotum

Organism: Drosophila melanogaster
Source: FlyBase phenotype annotations (phenotypic class, or the anatomical structure affected)

Dorsal part of the external adult mesothorax. It is composed of four partially fused regions, the prescutum, scutum, scutellum and postnotum (Fabian et al., 2016).

Genes whose perturbation gives this phenotype (54):
- amos (absent MD neurons and olfactory sensilla): amos<Tft> PMID:12702685
- ap (apterous): ap<Xa>
- ATP7 (ATP7): ATP7<ΔP17> PMID:16251357
- bark (bark beetle): bark<L200> (P-stage, somatic clone) PMID:38305711
- Cam (Calmodulin): Cam<3c1> PMID:9409836; Cam<8t> PMID:9409836; Cam<4c1> PMID:9409836; 1 more
- chas (chascon): chas<1>
- Cma (Comma): Cma<1>
- CSN8 (COP9 signalosome subunit 8): CSN8<unspecified> (somatic clone) PMID:18298797
- CtBP (C-terminal Binding Protein): CtBP<87De-10> (adult stage, somatic clone) PMID:18992810; CtBP<03463> (pharate adult stage) PMID:18992810
- dia (diaphanous): dia<5> (pupal stage, somatic clone) PMID:26287461
- Dif (Dorsal-related immunity factor): Dif<1> (ectopic, cold sensitive) PMID:18000549
- dl (dorsal): dl<4> PMID:18000549
- dpy (dumpy): dpy<ov1>; dpy<unspecified> PMID:10837220
- Dredd (Death related ced-3/Nedd2-like caspase): Dredd<EP1412> PMID:18000549
- Egfr (Epidermal growth factor receptor): Egfr<f11> (somatic clone) PMID:1980740; Egfr<f24> (somatic clone) PMID:1980740; Egfr<f37> (somatic clone) PMID:1980740
- emc (extra macrochaetae): emc<20> PMID:1340471; emc<9> (somatic clone) PMID:28305428; emc<1> (somatic clone) PMID:8562423; 1 more
- fj (four-jointed): fj<VG1> PMID:12324945
- ft (fat): ft<4> (somatic clone) PMID:10842062; ft<4> (somatic clone) PMID:15110045; ft<k07918> (somatic clone) PMID:10842062; 1 more
- fw (furrowed): fw<42> PMID:23973164
- gig (gigas): gig<109> (somatic clone) PMID:15110045
- gro (groucho): gro<E48> (somatic clone) PMID:12466194
- Gug (Grunge): Gug<unspecified> (somatic clone) PMID:11792320
- hep (hemipterous): hep<1> PMID:11287182
- kuz (kuzbanian): kuz<k01405> PMID:9428413
- l(2)gd1 (lethal (2) giant discs 1): l(2)gd1<d7> (somatic clone) PMID:17084358
- l(3)Me10 (lethal (3) Me10): l(3)Me10<1> (somatic clone) PMID:15110045
- Mhc (Myosin heavy chain): Mhc<Sht>
- Mmp1 (Matrix metalloproteinase 1): Mmp1<Q273stop> PMID:12530966
- Mmp2 (Matrix metalloproteinase 2): Mmp2<A218V> (pharate adult stage) PMID:12530966
- Myc (Myc): Myc<αTub84B.PBb> (cell non-autonomous, pupal stage, somatic clone) PMID:26287461
- nrv2 (nervana 2): nrv2<k13315> (P-stage, somatic clone) PMID:38305711
- osa (osa): osa<616> (somatic clone) PMID:9271118; osa<308> (somatic clone) PMID:9271118
- park (parkin): park<25> PMID:26035866
- Parp1 (Poly-(ADP-ribose) polymerase 1): Parp1<hs.PU> (heat sensitive) PMID:11744702
- path (pathetic): Pth<1> (ectopic) PMID:10519069
- Pink1 (PTEN-induced putative kinase 1): Pink1<B9> PMID:26035866; Pink1<B9> PMID:26631731
- pnr (pannier): pnr<VX6> (medial, somatic clone) PMID:10952895
- put (punt): put<135> PMID:9504926; put<62> (heat sensitive) PMID:9504926
- Rel (Relish): Rel<E20> (ectopic, cold sensitive) PMID:18000549
- sav (salvador): sav<3> (somatic clone) PMID:12202036
- sc (scute): sc<Hw-Ua> PMID:18000549
- Sec5 (Secretory 5): Sec5<E10> (P-stage, somatic clone) PMID:16224820
- shg (shotgun): shg<2> (cell autonomous, pupal stage, somatic clone) PMID:11818059; shg<1> (cell autonomous, pupal stage, somatic clone) PMID:11818059
- slpr (slipper): slpr<BS06> PMID:16888342
- temp (tempura): temp<D> (somatic clone) PMID:24492843; temp<G> (somatic clone) PMID:24492843; temp<C> (somatic clone) PMID:24492843; 4 more
- tetra (tetraltera): tetra<1>
- Tollo (tollo): Tollo<1> (cold sensitive) PMID:18000549
- Trl (Trithorax-like): Trl<R85> (somatic clone) PMID:15063171
- Tsc1 (Tsc1): Tsc1<R453X> (adult stage, somatic clone) PMID:20038815; Tsc1<W243X> (adult stage, somatic clone) PMID:20038815; Tsc1<Q87X> (adult stage, somatic clone) PMID:20038815
- tup (tailup): tup<2> (somatic clone) PMID:17409113; tup<unspecified> (somatic clone) PMID:17409113
- Ubx (Ultrabithorax): Ubx<HC71-1.HC166D.Dup.Rec.ry+> PMID:10952896
- vg (vestigial): vg<83b27-R> (ectopic) PMID:9501029
- wg (wingless): wg<1> PMID:26840050
- yki (yorkie): yki<S168A.αTub84B> (somatic clone) PMID:17889654

Further genes annotated to more specific terms (230):
speck, Burs, Sam-S, Hrb27C, Fas2, C62, pad, msc, Nop56, Bx, nub, Trf2, ppan, gcm, ptg, swy, TBPH, ml, Iswi, tf, unk, Appl, CG11444, sv, RpL32,
RpLP0-like, Ppcs, ush, Sirt1, rk, Tom, pph, AsnRS, Dronc, Hsp83, eEF1gamma, RpS20, wl, fu, U, M(3)99E, ds, with, bowl, mib1, Dr, wds, jv, mor, ups,
O-fut1, MED19, ra, fc, Uba1, hry, Zw10, CG32137, rss, MED1, E(f), sd, Src42A, pk, Dscam1, Stigmata, wdn, B-H2, Ype, e, mel, sbr, crooked-setae, Sy, su(f),
dhm, noc, S, skd, sup, Su(ss), dpp, ptc, mir-bft, Pu, pros, Khc, Hcf, un, sxc, RpS13, ac, Su(z)2, dally, Mat89Ba, Arp3, ber, hfp, bk, E(spl)m8-HLH,
hth, betaTub60D, TER94, Psn, rumi, flw, mir-9a, Antp, Brd, Delta, dft, ct, Smr, ss, tant, RpS23, Cyt-c-d, sna, y, trb, meru, Orc4, RpL12, uex, ed,
tkv, pyd, lqfR, pyp, stan, cu, M(2)58F, Rab6, SpdS, Art3, gbb, Oce, lncRNA:SMRG, smo, hh, en, Psc, Arpc1, muc, NAT1, chn, Np, kay, Ipk2, seq,
tri, sloth1, Erect, ara, caup, Debcl, boca, vn, sm, N, tou, pic, shf, tyw, Pka-C1, dfa, sno, RpS24, grunt, btv, vri, RpS21, Scr, app, scal,
Dph5, RpL14, Fkbp14, E(spl)mbeta-HLH, ctp, lawc, holn1, M(3)80, Chi, b, Dark, ci, chif, H, pit, RpS3, ppo, wcd, al, Spc25, scruff, PolG1, Ssdp, klu, mk,
Streak, Dsp1, mam, Gas41, Rbf, tsh, bsc, sloth2, mc, aux, telegraph, sca, usdy, fout, mirr, stg, rab, feo, crc, grdf, Two-b, tai, upt, klar, Pri,
Scn, M(3)96CF, frc, exd, brc

Identifier: FBbt:00004580
Synonyms: alinotum; mesothoracic notum; mesothoracic tergum
Parent terms: is a notum; part of adult external mesothorax
Child terms with annotated genes: notal microchaeta (4); trident (16); prescutum (20); scutum (104); notal wing process (1); scutellum (180); mesothoracic postnotum (3); mesothoracic laterotergite (1); bristle of mesothoracic tergum (180)
